# CAMKK2/Camkk2

Organism: Rattus norvegicus
Source: PTMsigDB
Category: kinase substrate sites curated by PhosphoSitePlus

Substrates and sites (2):
- Camk4 (calcium/calmodulin-dependent protein kinase IV): S11; S8; S353; S15
- Prkaa1 (protein kinase AMP-activated catalytic subunit alpha 1): T183
